Phenotype: innate thermotolerance: absent (hydrogen peroxide)
Species: Saccharomyces cerevisiae S288C
Database: Saccharomyces Genome Database phenotype annotations
Parent terms: is a innate thermotolerance: absent

Genes whose perturbation gives this phenotype (1):
- PEX11 (Pex11p): null, classical genetics, oleate-containing media (0.1%) | heat shock (42°C), young heat shocked null fails to grow in the presence of a reactive oxygen species while wt cells re PMID:31273644
